Organism: Caenorhabditis elegans
Source: Gene Ontology annotations
Aspect: molecular function
Evidence codes: IGI genetic interaction

Genes annotated directly (1):
- glf-1 (Amine oxidase domain-containing protein): enables, IGI with UniProtKB:P37747 PMID:15947206

GO term: UDP-galactopyranose mutase activity
Catalysis of the reaction: UDP-D-galactopyranose = UDP-D-galacto-1,4-furanose.
Identifier: GO:0008767
Parent terms: is a intramolecular transferase activity
